# nucleoside transport (GO:0015858)

Organism: Homo sapiens
Source: miEAA, GO Annotations indirect mature

microRNAs (187):
hsa-miR-1-3p, hsa-miR-103a-3p, hsa-miR-106a-5p, hsa-miR-106b-5p, hsa-miR-107, hsa-miR-1185-1-3p, hsa-miR-1185-2-3p, hsa-miR-1193, hsa-miR-1224-3p, hsa-miR-1225-5p, hsa-miR-124-3p, hsa-miR-1244, hsa-miR-1245b-3p, hsa-miR-1249-5p, hsa-miR-1251-3p, hsa-miR-1261, hsa-miR-127-3p, hsa-miR-1277-5p, hsa-miR-1301-3p, hsa-miR-1321, hsa-miR-1324, hsa-miR-149-3p, hsa-miR-15a-5p, hsa-miR-15b-5p, hsa-miR-16-5p,
hsa-miR-17-5p, hsa-miR-1827, hsa-miR-185-5p, hsa-miR-186-5p, hsa-miR-1910-3p, hsa-miR-1910-5p, hsa-miR-195-5p, hsa-miR-196a-3p, hsa-miR-202-5p, hsa-miR-20a-5p, hsa-miR-20b-5p, hsa-miR-215-3p, hsa-miR-2467-3p, hsa-miR-2682-5p, hsa-miR-26b-5p, hsa-miR-29a-3p, hsa-miR-29b-3p, hsa-miR-29c-3p, hsa-miR-302a-3p, hsa-miR-302b-3p, hsa-miR-302c-3p, hsa-miR-302d-3p, hsa-miR-302e, hsa-miR-3065-3p, hsa-miR-3130-3p,
hsa-miR-3133, hsa-miR-3150b-3p, hsa-miR-3166, hsa-miR-3194-5p, hsa-miR-328-5p, hsa-miR-34b-5p, hsa-miR-3612, hsa-miR-3663-5p, hsa-miR-3671, hsa-miR-3682-5p, hsa-miR-3688-3p, hsa-miR-3688-5p, hsa-miR-3714, hsa-miR-371a-5p, hsa-miR-371b-5p, hsa-miR-372-3p, hsa-miR-372-5p, hsa-miR-373-3p, hsa-miR-373-5p, hsa-miR-378a-5p, hsa-miR-421, hsa-miR-424-5p, hsa-miR-4253, hsa-miR-4270, hsa-miR-4275,
hsa-miR-4281, hsa-miR-4306, hsa-miR-432-3p, hsa-miR-433-3p, hsa-miR-4441, hsa-miR-4449, hsa-miR-4450, hsa-miR-4470, hsa-miR-4481, hsa-miR-449c-5p, hsa-miR-4506, hsa-miR-4510, hsa-miR-4514, hsa-miR-4524b-3p, hsa-miR-4644, hsa-miR-4667-3p, hsa-miR-4688, hsa-miR-4692, hsa-miR-4693-3p, hsa-miR-4695-5p, hsa-miR-4703-3p, hsa-miR-4709-5p, hsa-miR-4722-5p, hsa-miR-4728-5p, hsa-miR-4731-3p,
hsa-miR-4731-5p, hsa-miR-4739, hsa-miR-4743-3p, hsa-miR-4745-5p, hsa-miR-4756-5p, hsa-miR-4773, hsa-miR-4784, hsa-miR-4789-5p, hsa-miR-4790-3p, hsa-miR-4793-3p, hsa-miR-4801, hsa-miR-4802-3p, hsa-miR-486-3p, hsa-miR-490-5p, hsa-miR-497-3p, hsa-miR-497-5p, hsa-miR-503-3p, hsa-miR-5047, hsa-miR-5089-5p, hsa-miR-512-3p, hsa-miR-5197-5p, hsa-miR-519d-3p, hsa-miR-520a-3p, hsa-miR-520b-3p, hsa-miR-520c-3p,
hsa-miR-520d-3p, hsa-miR-520e-3p, hsa-miR-520g-3p, hsa-miR-520h, hsa-miR-526b-3p, hsa-miR-544a, hsa-miR-545-3p, hsa-miR-548aa, hsa-miR-548ac, hsa-miR-548an, hsa-miR-548ap-3p, hsa-miR-548as-3p, hsa-miR-548bb-3p, hsa-miR-548d-3p, hsa-miR-548h-3p, hsa-miR-548t-3p, hsa-miR-548z, hsa-miR-5589-5p, hsa-miR-5683, hsa-miR-6077, hsa-miR-6127, hsa-miR-6129, hsa-miR-6130, hsa-miR-6131, hsa-miR-6133,
hsa-miR-616-5p, hsa-miR-619-5p, hsa-miR-640, hsa-miR-650, hsa-miR-6506-5p, hsa-miR-6511a-5p, hsa-miR-6516-5p, hsa-miR-6721-5p, hsa-miR-6743-5p, hsa-miR-6754-5p, hsa-miR-6758-5p, hsa-miR-676-3p, hsa-miR-6773-3p, hsa-miR-6785-5p, hsa-miR-6790-3p, hsa-miR-6797-5p, hsa-miR-6807-5p, hsa-miR-6808-5p, hsa-miR-6821-3p, hsa-miR-6838-5p, hsa-miR-6843-3p, hsa-miR-6848-3p, hsa-miR-6849-3p, hsa-miR-6856-5p, hsa-miR-6857-5p,
hsa-miR-6862-5p, hsa-miR-6883-5p, hsa-miR-6888-3p, hsa-miR-6893-5p, hsa-miR-7-5p, hsa-miR-7106-5p, hsa-miR-7156-3p, hsa-miR-765, hsa-miR-767-5p, hsa-miR-7845-5p, hsa-miR-93-5p, hsa-miR-940
